Gene list: hsa-miR-4281
Species: Homo sapiens
Database: Enrichr library TargetScan microRNA 2017
Set type: predicted targets of a microRNA
Resource: http://www.targetscan.org/

Genes (1918):
AAK1, ABCA3, ABCB8, ABCC9, ABHD12, ABHD15, ABHD16A, ABHD2, ABHD6, ABHD8, ABL2, ABLIM1, ABR, ABTB3, ACACB, ACAN, ACHE, ACP5, ACSL4, ACVR1B, ACVR2B, ADA, ADAD2, ADAM12, ADAM19,
ADAMTS2, ADARB1, ADARB2, ADAT2, ADCY1, ADCY6, ADCYAP1R1, ADGRA1, ADGRB1, ADGRG3, ADIPOQ, ADM2, ADM5, ADORA1, ADORA3, ADPRS, ADRA1D, ADRA2B, AFAP1L1, AFAP1L2, AFF2, AGAP3, AGBL5, AGFG1, AGFG2,
AGK, AGPAT4, AGRP, AIDA, AIF1L, AJUBA, AKAIN1, AKAP10, AKAP13, AKAP9, AKNA, AKT1, AKT1S1, AKT2, AKT3, ALDH1A3, ALDH1B1, ALDH5A1, ALDH7A1, ALDOC, ALG1, ALG12, ALKBH6, ALPI, ALS2CL,
ALX4, AMER2, AMER3, AMOTL2, ANGPT2, ANGPTL4, ANKEF1, ANKRD13A, ANKRD13B, ANKRD36B, ANKRD52, ANKRD54, ANKS6, ANO6, ANTXR1, ANTXR2, AOC3, AOPEP, AOX1, AP1B1, AP1G2, APBA3, APLN, APLP2, APMAP,
APOLD1, APPL1, AQP1, AQP2, AQP3, AQP4, ARB2A, ARC, AREL1, ARF3, ARFGAP1, ARFIP2, ARG2, ARHGAP17, ARHGAP19, ARHGAP30, ARHGAP35, ARHGAP45, ARHGDIA, ARHGDIG, ARHGEF1, ARHGEF17, ARHGEF19, ARHGEF2, ARHGEF5,
ARK2C, ARL10, ARL14, ARL3, ARL4C, ARL4D, ARL6, ARMC7, ARMC8, ARMCX6, ARMH3, ARRB1, ART4, AS3MT, ASB1, ASB16-AS1, ASPH, ASTN1, ASXL1, ATAT1, ATF7, ATG13, ATG2B, ATOH8, ATP10D,
ATP13A4, ATP2B4, ATP7B, ATP8B2, ATP8B3, ATPSCKMT, ATXN1, ATXN7L3B, AVL9, AZIN1, B3GALT5, B4GALNT3, B4GALT2, B4GALT7, BAAT, BACE1, BACH1, BACH2, BAD, BAG5, BAHD1, BAZ2A, BBLN, BBS7, BBX,
BCAS4, BCAT1, BCL2L1, BCL2L14, BCL2L2, BCL3, BCL7A, BEND3, BEND4, BEND6, BEST3, BICD2, BLOC1S6, BMF, BNC2, BPY2, BPY2B, BPY2C, BSN, BTBD9, BTD, BTLA, BTN2A1, BTN2A2, BTNL9,
C11orf96, C19orf25, C1orf159, C1orf21, C1orf226, C20orf203, C22orf46P, C2orf68, C3orf36, C4A, C4B, C6orf132, C6orf89, C8orf74, C8orf82, CA12, CABIN1, CACNA1C, CACNA2D2, CACNB3, CACNG4, CACTIN, CACUL1, CALHM1, CALM1,
CALM3, CALML4, CAMK2A, CAMK2B, CAMK2G, CAMKK1, CAMKK2, CAND1, CAPN15, CAPN5, CAPSL, CASKIN1, CASP10, CASZ1, CAV2, CAVIN1, CBFA2T2, CBL, CBLN1, CBLN2, CBX5, CBX6, CCDC102A, CCDC117, CCDC122,
CCDC142, CCDC170, CCDC33, CCDC42, CCDC77, CCDC85B, CCDC88C, CCDC93, CCL25, CCNC, CCNP, CCR9, CCSAP, CCSER1, CD164L2, CD300LB, CD300LG, CD302, CD33, CD34, CD37, CD4, CD47, CD79B, CDAN1,
CDC42, CDC42EP2, CDC50B, CDCA7L, CDH1, CDH23, CDH3, CDHR1, CDIP1, CDIPT, CDK11A, CDK5, CDK5R2, CDKN1A, CDKN2AIP, CDR2L, CDRT15L2, CDRT4, CDS2, CDV3, CDX1, CEACAM1, CEBPA, CELF4, CELF5,
CELF6, CEMIP, CEMIP2, CENPB, CENPO, CEP104, CEP164, CERKL, CERS2, CERS6, CES3, CFLAR, CGGBP1, CHCHD6, CHD3, CHD5, CHMP6, CHRNA4, CHST3, CHTF8, CIB2, CLCN5, CLCN7, CLDN23, CLDN3,
CLDN5, CLEC10A, CLEC16A, CLIP2, CLMN, CLPB, CLTC, CMKLR1, CMTM4, CMTM6, CNIH3, CNNM4, CNPY1, CNTD1, CNTN2, CNTNAP1, COG3, COL26A1, COL4A3, COL4A4, COL5A2, COL5A3, COL6A3, COL8A2, COMT,
COQ4, CORO1B, CORO1C, CORO7, COX15, COX6A1, CPAMD8, CPD, CPLANE2, CPM, CPSF7, CRB2, CRB3, CRCP, CREB1, CREB5, CREBZF, CRISPLD2, CROCC, CRP, CRTC3, CRX, CRYGS, CSAG2, CSAG3,
CSF2, CSF2RB, CSPG4, CSRNP2, CTBP2, CTIF, CTNND1, CTSF, CTSV, CTTNBP2, CTU1, CWF19L1, CXCL12, CXCL5, CXCL9, CYB5D1, CYGB, CYP2U1, CYP4F11, CYP4F22, CYP4F3, CYP4V2, CYRIA, D2HGDH, DAAM2,
DAPK2, DBR1, DCAF16, DCC, DCDC2B, DCLRE1A, DCX, DDA1, DDIT4, DDX17, DDX19A, DDX3X, DDX3Y, DDX6, DEF8, DELE1, DENND11, DENND1A, DENND3, DENND5B, DESI1, DGCR2, DGKG, DGKQ, DHDDS,
DHRS12, DHX34, DIAPH3, DIO3, DIP2B, DIPK2B, DIRAS1, DLAT, DLG5, DLGAP1, DLGAP2, DLGAP3, DLST, DLX6, DMAC1, DNAJB12, DNAJB6, DNAJC18, DNAJC27, DNAJC3, DNAJC5, DNAL1, DNAL4, DNASE1L1, DNM2,
DNMT3B, DOCK3, DOCK8, DPH7, DPM2, DPYSL5, DRC4, DRC8, DRD4, DSCR4, DTX3L, DUSP1, DUSP9, DVL1, DVL3, DYDC2, E2F1, E2F2, EDEM3, EDN2, EEPD1, EFEMP1, EFHC1, EFHD2, EFR3B,
EGFLAM, EHD1, EHD2, EHD4, EIF3G, EIF4E3, EIF5A, EIF5AL1, ELAVL1, ELF2, ELF3, ELMOD2, ELOVL1, EML3, EMP2, EMX1, ENAH, ENDOD1, ENDOV, ENO2, ENPEP, ENPP1, ENTPD7, ENTR1, ENTREP2,
ENTREP3, EP400, EPB41, EPCIP, EPG5, EPHA8, EPHB1, EPM2AIP1, EPN2, EPOP, ERBB4, ERC1, ERGIC1, ERI1, ERICH3, ERLIN1, ERP44, ESPN, ETS1, ETS2, EVC, EVPLL, EXOC3L2, F2RL3, FADS2,
FAIM2, FAM114A1, FAM117B, FAM131B, FAM13A, FAM13B, FAM156A, FAM156B, FAM170A, FAM174B, FAM180A, FAM20C, FAM241B, FAM78A, FANCA, FANCC, FANCE, FAT2, FAXC, FAXDC2, FBXL19, FBXL2, FBXL20, FBXL8, FBXO21,
FBXO27, FBXO33, FBXO44, FBXO47, FBXW5, FBXW9, FCAR, FCGR3A, FCGR3B, FECH, FEV, FGD4, FGF1, FGF19, FGFRL1, FHDC1, FIBCD1, FIGNL2, FIZ1, FJX1, FKBP2, FKBP5, FKRP, FLOT2, FLRT2,
FN3K, FOSL2, FOXC2, FOXD3, FOXG1, FOXJ1, FOXK1, FOXL2, FOXO3, FOXP3, FRMD4A, FRMD6, FRS2, FRS3, FSIP1, FSTL3, FURIN, FUS, FUT5, FUT8, FUT9, FXR2, FZD9, G6PC1, G6PC2,
G6PD, GAB2, GABARAPL1, GABBR2, GABRA4, GALNT16, GALNT6, GALR1, GANAB, GAPVD1, GAS2L1, GAS7, GCC1, GCNT1, GCSAML, GDAP2, GDNF, GEM, GFI1, GFOD1, GFOD2, GGA1, GGA2, GGACT, GGT5,
GHITM, GID8, GINS4, GIPC3, GIT1, GIT2, GJA3, GJB1, GJD3, GK5, GLB1, GLDN, GLG1, GLI3, GLIPR2, GLIS2, GLOD5, GLP1R, GLRX3, GLS, GLS2, GLYCTK, GNAI3, GNAT1, GNL3L,
GNMT, GNPTG, GOLGA3, GORASP1, GOSR2, GPANK1, GPM6A, GPR108, GPR161, GPR173, GPR3, GPR4, GPR61, GPR65, GPR68, GPR83, GPRIN3, GPT2, GPX7, GRAMD1A, GRAMD4, GRB2, GREM1, GRIK3, GRIP2,
GRK2, GRK3, GRM5, GRN, GSG1L, GSS, GTF2I, GTSE1, GUCD1, GZF1, GZMM, H2AX, H2BC21, H6PD, HABP2, HAPLN1, HAPLN4, HAUS4, HAUS5, HBS1L, HBZ, HCN3, HDAC4, HECTD3, HECW1,
HEG1, HELZ2, HEMK1, HES2, HES5, HEXIM2, HEYL, HHIPL1, HIC2, HIF1AN, HIP1R, HIPK2, HJV, HLA-DPB1, HLF, HMBOX1, HNF4A, HOMEZ, HORMAD2, HOXA6, HOXC9, HOXD11, HOXD3, HOXD9, HPCAL4,
HPSE2, HRAS, HS6ST1, HSD3B7, HSPA13, HSPB7, HSPBAP1, HTR1D, HTT, IBA57, ICAM1, ICOS, IER3, IER5L, IFFO2, IFIT2, IFITM10, IFNAR1, IFNAR2, IFT70B, IGF1R, IGHMBP2, IGSF9B, IKBKG, IL16,
IL17RE, IL18R1, IL6R, ILDR2, ILF3, INCENP, INF2, ING5, INO80D, INPP4A, INPP5B, INPP5D, INPP5K, INSR, INSYN2B, IP6K1, IP6K3, IQCE, IQGAP1, IRAK3, IRF5, IRGQ, IRX6, ISX, ITGA11,
ITGA3, ITGAL, ITPK1, ITPRID1, ITPRIPL2, IYD, JAG2, JAKMIP3, JDP2, JPH2, KANK2, KANK3, KAT2A, KAT5, KAZN, KBTBD11, KBTBD12, KCNAB2, KCNE4, KCNH2, KCNIP2, KCNIP3, KCNJ1, KCNJ9, KCNMB2,
KCNS1, KCTD1, KCTD2, KCTD20, KCTD7, KDF1, KDM4B, KDM8, KHDC1, KHNYN, KIAA0040, KIAA0319, KIAA1143, KIAA1217, KIF1A, KIF21B, KLF11, KLF13, KLHDC10, KLHDC3, KLHDC7A, KLHL24, KLHL25, KLHL26, KLHL3,
KLHL30, KLHL36, KMT2A, KMT5A, KNCN, KPNA4, KPNA6, KREMEN1, KRT71, KRT77, KRTAP10-10, KSR2, L3MBTL1, LAGE3, LAMC3, LAMP1, LASP1, LAT2, LBP, LCE2D, LCN15, LDHAL6A, LDLR, LDLRAD2, LEPR,
LGALS8, LHFPL3, LHX5, LIMD1, LIMD2, LIMK1, LIMK2, LINC02897, LINC02908, LITAF, LMBR1L, LMBRD2, LMNTD2, LMOD1, LMTK1, LMX1B, LONRF2, LPGAT1, LPIN2, LPP, LRATD1, LRATD2, LRCH4, LRFN1, LRP3,
LRRC15, LRRC32, LRRC38, LRRC4B, LRRC56, LTA, LTB4R, LUZP1, LY6D, LY6S-AS1, LY75-CD302, LYPD5, LYPLA1, LYRM2, LYRM4, MACROD1, MAEA, MAFF, MAGEB4, MAML3, MAP3K13, MAP3K14, MAP4, MAP6, MAPK11,
MAPK3, MAPK4, MAPKAPK3, MAPKBP1, MARCHF9, MARF1, MARVELD3, MASP1, MATN1, MAVS, MBD1, MBD2, MBD3, MBL2, MBOAT7, MC1R, MCAM, MCOLN3, MDC1, MDGA2, MDM4, MECOM, MECP2, MED17, MED22,
MEGF8, MELTF, METTL16, METTL4, MEX3D, MFAP3L, MFNG, MGAT1, MGAT3, MGAT5B, MGLL, MICAL3, MINK1, MKI67, MKRN2, MLEC, MLH3, MLLT1, MLLT3, MMAB, MMP14, MMP24, MMP25, MMP8, MMP9,
MNT, MOB1B, MOB3A, MOB3C, MORN3, MPP2, MPP3, MPPED2, MPRIP, MPV17L, MPZL1, MRAS, MRC2, MROH1, MROH6, MRPL22, MRPL34, MRPL35, MRPS26, MS4A4A, MS4A8, MSN, MTOR, MTUS2, MUC20,
MVB12B, MXD4, MYCBP2, MYH9, MYLIP, MYLK3, MYO1E, MYO5B, MYOG, MYRF, MYSM1, MYT1, N4BP1, NAA25, NAA40, NAB1, NACC1, NACC2, NADK, NAGPA, NAGS, NALF2, NANOS1, NANOS2, NAPB,
NATD1, NAV1, NCALD, NCAPH, NCBP3, NCDN, NCEH1, NCF4, NCKAP5L, NCKIPSD, NCLN, NCOA5, NDE1, NDST1, NDUFA11, NDUFAF5, NDUFB4, NECAB3, NECAP2, NEIL2, NEK8, NELFA, NEU4, NEUROG1, NEXMIF,
NF2, NFAM1, NFAT5, NFATC1, NFATC4, NFIA, NFKBIL1, NFRKB, NFS1, NGFR, NHERF1, NHERF2, NHERF4, NHLRC1, NHLRC2, NHSL3, NICN1, NIPA1, NKAIN1, NKAIN3, NKPD1, NKX2-2, NNAT, NOD1, NOL3,
NOL9, NOS1AP, NOTCH1, NOTCH2NLA, NOX5, NPLOC4, NPR3, NPTX1, NPTXR, NR1I2, NR2E3, NRARP, NRBP2, NRIP3, NRL, NSMF, NSUN4, NT5C, NTN1, NTRK3, NTSR1, NUCB1, NUDT16L1, NUMA1, NUP214,
NUTM1, NXF1, NXPE3, NXPH4, NYNRIN, ODC1, OGDHL, OLFM4, OLFML2A, OLIG2, ONECUT2, OPA3, OPHN1, OPN1MW, OPRD1, OPRK1, ORAI2, OSBPL2, OSBPL5, OSBPL8, OSM, OSR1, OTUB2, OTX1, OXCT2,
OXTR, P2RX5, P2RY11, P2RY8, P3H2, P4HA3, PABPC1, PACS2, PACSIN1, PADI2, PAG1, PAK6-AS1, PALD1, PALM2AKAP2, PALM3, PAPLN, PAPPA, PAPSS1, PARD6B, PARP16, PARVA, PAX2, PAX8, PCDHA1, PCDHA10,
PCDHA11, PCDHA12, PCDHA13, PCDHA2, PCDHA3, PCDHA4, PCDHA5, PCDHA6, PCDHA7, PCDHA8, PCDHA9, PCDHAC1, PCDHAC2, PCDHGA1, PCDHGA10, PCDHGA11, PCDHGA12, PCDHGA2, PCDHGA3, PCDHGA4, PCDHGA5, PCDHGA6, PCDHGA7, PCDHGA8, PCDHGA9,
PCDHGB1, PCDHGB2, PCDHGB3, PCDHGB4, PCDHGB5, PCDHGB6, PCDHGB7, PCDHGC3, PCDHGC4, PCDHGC5, PCSK6, PCYT1B, PCYT2, PDE11A, PDE6D, PDGFRB, PDK3, PDPK1, PDRG1, PDXK, PDXP, PEAK3, PECAM1, PEF1, PELI3,
PER1, PER2, PERP, PEX2, PEX26, PFKFB3, PGAM1, PGAM4, PGAP1, PGAP3, PGLS, PHETA1, PHETA2, PHF19, PHF21B, PHF24, PHOX2A, PI4K2B, PIGR, PIGV, PIK3CD, PIK3R2, PIK3R3, PIM3, PIRT,
PITHD1, PITPNM2, PITX3, PIWIL2, PKP1, PLA2G2F, PLAAT5, PLAC4, PLAGL2, PLCD1, PLCXD1, PLD3, PLD6, PLEKHA4, PLEKHA5, PLEKHA8, PLEKHF1, PLEKHG1, PLEKHG2, PLEKHG4, PLEKHG4B, PLEKHM2, PLK3, PMEPA1, PML,
PMP2, PNMA3, PNMA8B, PNPLA2, PNPLA3, PNPLA5, PODXL, POFUT1, POLD1, POLH, POLR3A, POM121, POM121C, POP4, POU2F1, POU2F2, POU4F1, PPAN-P2RY11, PPARD, PPAT, PPCDC, PPFIA1, PPFIBP2, PPIL6, PPM1D,
PPM1F, PPM1H, PPP1R12C, PPP1R16B, PPP1R37, PPP1R9B, PPP2R5D, PPP4R3B, PRCD, PRDM1, PRDM2, PRDM6, PREX1, PRIM2, PRIMA1, PRKAA2, PRKD3, PRKRIP1, PRPF18, PRPF38A, PRR29, PRRG1, PRRG3, PRRG4, PRRT2,
PRRX1, PRSS33, PRSS45P, PRSS8, PRTN3, PRXL2B, PSAPL1, PSD2, PSD4, PSMD9, PTAFR, PTBP2, PTCD3, PTGDR2, PTGFRN, PTGIS, PTP4A2, PTPN12, PTPN14, PTPN18, PTPN3, PTPRS, PTPRT, PTTG1IP, PXMP4,
PYDC1, PYGB, QKI, QPCTL, QSER1, R3HDML, RAB11FIP1, RAB11FIP4, RAB11FIP5, RAB14, RAB27B, RAB28, RAB35, RAB3B, RAB3IP, RAB40C, RAB6B, RAB8A, RABL6, RAG1, RALBP1, RANBP2, RAP1GAP2, RAP2B, RAP2C,
RAPGEF1, RAPGEF6, RASA4, RASGEF1C, RASGRP3, RAX2, RBBP4, RBFA, RBM12B, RBM19, RBMXL2, RCE1, RCL1, RD3, RDH12, RDH16, RECQL5, REEP6, RELL1, RELL2, REPS2, RETREG1, RFC3, RFNG, RGL1,
RGS12, RGS6, RHBDD1, RHOBTB2, RHOBTB3, RHOU, RIBC1, RIC3, RIC8B, RILPL1, RIMKLA, RIMS3, RIMS4, RIN2, RING1, RLIM, RNF125, RNF126, RNF144A, RNF145, RNF150, RNF187, RNF213, RNF216, RNF24,
RNF44, RNMT, ROBO2, RORC, RPGRIP1L, RPL13A, RPL28, RPP30, RPUSD1, RRAGD, RRP7A, RS1, RSBN1, RSPO4, RTF1, RTL6, RTN4RL1, RTP1, RUNX2, RXRA, S100A7A, S100PBP, SAMD4B, SAMD5, SAP30L,
SARDH, SARM1, SASH1, SASH3, SAYSD1, SBK1, SCAI, SCARA3, SCARA5, SCARB2, SCARF2, SCN1A, SCN2B, SCN4B, SCN8A, SCNN1G, SCRN1, SDK2, SEC11C, SEC14L4, SEC14L5, SEC24A, SEC61A1, SECISBP2L, SEMA4B,
SEMA4C, SEMA5B, SENP1, SEPTIN1, SEPTIN8, SERPINB7, SERPINE1, SERPINH1, SERTAD2, SESN2, SETBP1, SETD4, SETD6, SETX, SEZ6L2, SF3A1, SFMBT2, SFRP1, SFTPA1, SFTPA2, SFTPB, SFXN5, SGSH, SGSM3, SH2D3A,
SH2D5, SH3BGRL2, SH3BP2, SH3BP4, SH3GL1, SH3PXD2A, SH3PXD2B, SHANK3, SHC1, SHISA5, SHISA7, SHISA9, SHISAL1, SHOX, SHROOM3, SIGLEC1, SIGLEC5, SIGLEC8, SIK1, SIN3B, SIPA1L2, SIPA1L3, SIRAL2, SIRPB1, SKI,
SLA2, SLAIN2, SLBP, SLC10A2, SLC15A2, SLC17A1, SLC17A9, SLC18A1, SLC19A1, SLC19A2, SLC1A4, SLC20A1, SLC22A13, SLC22A2, SLC22A31, SLC24A4, SLC25A22, SLC25A24, SLC25A25, SLC25A43, SLC25A47, SLC26A1, SLC26A9, SLC28A1, SLC29A2,
SLC29A3, SLC2A12, SLC2A4, SLC2A6, SLC30A3, SLC31A1, SLC34A1, SLC35A2, SLC35A5, SLC35D3, SLC35E1, SLC37A2, SLC38A12, SLC39A11, SLC39A3, SLC39A7, SLC45A2, SLC46A1, SLC46A2, SLC47A1, SLC52A2, SLC52A3, SLC5A3, SLC6A17, SLC6A19,
SLC6A2, SLC6A20, SLC6A7, SLC7A1, SLC7A5, SLC7A8, SLC9A1, SLC9A8, SLCO4C1, SLX4, SMAGP, SMARCD1, SMCR8, SMG5, SMG6, SMIM21, SMIM7, SMPD3, SMPD4, SMUG1, SNAP47, SNCA, SNED1, SNPH, SNRNP200,
SNTB2, SNX17, SNX18, SNX21, SNX22, SNX29, SNX30, SNX33, SOAT2, SOCS4, SOCS5, SORBS3, SORCS2, SOS1, SOST, SOX1, SOX11, SOX12, SOX13, SOX8, SP5, SPAG9, SPDEF, SPHK2, SPIN3,
SPNS2, SPOCK2, SPON1, SPPL2B, SPPL3, SPRN, SPTB, SPTBN5, SPTLC1, SPTY2D1, SREK1, SREK1IP1, SRGAP2, SRP19, SRRM4, SRSF2, SSC5D, SSR1, ST13, ST3GAL2, ST6GAL2, ST6GALNAC6, ST8SIA2, STAM, STAMBP,
STAP2, STK17B, STK3, STK35, STMN3, STN1, STOM, STOML1, STRBP, STRN, STS, STT3A, STUM, STX1A, STX3, STX5, STX6, STX7, STXBP6, SUFU, SUPT6H, SURF6, SUSD4, SUV39H1, SUV39H2,
SVOP, SYDE1, SYK, SYNDIG1, SYNE2, SYNGR1, SYNGR3, SYNRG, SYS1, SYT2, SYTL5, SYVN1, SZRD1, SZT2, TAF1C, TAGLN2, TANC2, TBC1D13, TBC1D14, TBC1D22A, TBC1D24, TBC1D30, TBC1D5, TBL1X, TBX10,
TBX4, TBX6, TCF15, TCF3, TCF7L1, TCIM, TCOF1, TCTN2, TDP1, TEC, TECPR2, TENT4A, TESMIN, TET3, TEX22, TEX261, TFAP2A, TFDP2, TFE3, TFRC, TGFA, TGFBR1, TGIF2, THRAP3, THUMPD3,
THY1, TICAM2, TIGAR, TIMM10B, TIMM44, TIMM8A, TIMP2, TIMP4, TIPE1, TK2, TLCD2, TLCD3B, TLL2, TLR10, TLX2, TMBIM6, TMCC3, TMED7-TICAM2, TMED9, TMEM105, TMEM106C, TMEM120B, TMEM132B, TMEM132E, TMEM140,
TMEM145, TMEM174, TMEM179, TMEM184A, TMEM184B, TMEM185B, TMEM212, TMEM220, TMEM222, TMEM235, TMEM236, TMEM242, TMEM25, TMEM63C, TMEM64, TMEM80, TMEM91, TMIE, TMPRSS2, TMPRSS3, TNC, TNFAIP1, TNFRSF10B, TNFRSF13C, TNFRSF18,
TNFRSF4, TNFSF9, TNK1, TNK2, TNNI1, TNPO3, TNRC6A, TNRC6B, TNRC6C, TNS3, TOR1A, TOR2A, TP53, TPCN1, TPCN2, TPI1, TPM4, TPRG1L, TRADD, TRAIP, TRAK1, TRAM1, TRARG1, TREM2, TREML2,
TRIM10, TRIM17, TRIM2, TRIM52, TRIM54, TRIM56, TRIM62, TRIM66, TRIQK, TRMT10B, TRMT5, TRMT9B, TRPC3, TRPM4, TRPV4, TSC22D1, TSEN15, TSEN54, TSHZ2, TSPAN1, TSPAN11, TSPAN5, TSPAN9, TSPEAR, TSPO2,
TSSK1B, TTBK1, TTC16, TTC22, TTC23, TTC24, TTC4, TTYH2, TTYH3, TULP1, TULP3, TVP23C-CDRT4, TXLNA, TXNRD3, TYW5, UBE2E2, UBE2L6, UBE2O, UBFD1, UBR2, UCK2, UCN2, UCP3, UGGT1, UGT3A1,
ULK3, UNC13A, UNC13D, UNC5C, UNC5D, UROS, USF3, USP2, USP20, USP22, USP31, USP32, USP36, USP6, UST, UTP11, UTP25, UTS2B, VANGL1, VAPB, VAT1, VAV2, VAV3, VAX1, VCF2,
VCP, VDR, VENTX, VGF, VPS13C, VPS36, VPS41, VPS53, VPS9D1, VRTN, VSIG8, VSTM2L, VWA1, WASF2, WBP2, WDR72, WFDC5, WIPI2, WIZ, WNT11, WNT2B, WNT3A, WNT7B, WWP2, XPO5,
XXYLT1, XYLB, YES1, YIF1B, YPEL2, YTHDF3, ZBTB40, ZBTB45, ZBTB46, ZBTB5, ZBTB7A, ZBTB7B, ZC3H10, ZC3H12D, ZC3H6, ZC3H7B, ZCCHC12, ZDHHC18, ZDHHC7, ZDHHC8, ZFP28, ZFP41, ZFP64, ZFP91, ZFR2,
ZFYVE27, ZHX3, ZMAT4, ZMIZ2, ZMYM3, ZMYND8, ZNF106, ZNF135, ZNF142, ZNF234, ZNF268, ZNF276, ZNF280C, ZNF280D, ZNF282, ZNF3, ZNF304, ZNF322, ZNF33B, ZNF37A, ZNF385A, ZNF397, ZNF398, ZNF43, ZNF436,
ZNF445, ZNF497, ZNF512B, ZNF557, ZNF587, ZNF618, ZNF619, ZNF667, ZNF695, ZNF701, ZNF710, ZNF713, ZNF714, ZNF775, ZNF792, ZNF875, ZNRF1, ZSCAN2
